HUNTINGTONS DISEASE PROGRESSION
Homo sapiens, Enrichr library GWAS Catalog 2025

Set type: genes mapped to variants associated with a trait
Resource: https://www.ebi.ac.uk/gwas

Genes (35):
ADGB, OR10A4, MTMR10, DHX35, NOP14, ADD1, CCDC12, RNASET2, EFR3A, ST8SIA6, PTDSS1, KLHL18, UQCRB, CEP43, PTPRM, NBEAL2, DHFR, BRF1, OR10A2, ATRNL1, OC90, MINDY4, KIF9, MSH3, OR2D2,
SETD2, SACK1D, OR10A5, TENM2, FAN1, AQP1, SH3BP2, PPP1R16B, MTERF3, TRPM1
